Organism: Candida dubliniensis CD36
Source: Gene Ontology annotations
Aspect: cellular component
Evidence codes: IEA electronic annotation

Genes annotated directly (1):
- LSP1 (lipid-binding protein): located in, IEA

GO term: ascus membrane
A double layer of lipid molecules that surrounds an ascus, a capsule containing the sexual spores in some fungi.
Identifier: GO:0036362
Parent terms: is a membrane
